Craniosynostosis
Homo sapiens, Enrichr library DisGeNET

Set type: genes associated with a disease
Resource: https://www.disgenet.org

Genes (213):
S100B, MASP1, TNFRSF11B, GLI3, AXIN2, VIM, IRS1, SCARF2, CDC45, PLA2G2D, CLCN7, IRX5, FGFRL1, CENPE, FAM20C, CDC6, TNFSF11, ALX4, HSD11B1, IL19, TSLP, GNAS, GDF2, IFT43, RNASE3,
IL4, ATR, SPP1, ORC4, PTGDS, KRAS, SPECC1L, NELL1, ACTG1, KCNMA1, CCL18, ARSA, WDR19, BMP2, CHI3L1, SFRP4, LRPPRC, ERCC1, KMT2D, SIRT1, CDT1, EFNA4, KAT6B, FGF9, TGFBR1,
IGF1R, NR1I2, IDS, SLC52A1, COL10A1, HPGDS, CPAP, BPIFA1, ALPL, CFTR, PTGDR2, IL11RA, ATRIP, SCN4A, ASXL1, ZEB2, FGFR4, SNX10, SOX6, KCNQ5, GNPTAB, POR, FGF2, WDR35, PCNT,
CYP26B1, IFT122, IL6, IL1A, KAT6A, IHH, AOAH, GLI1, EZH2, FGFR1, HUWE1, GNE, PLK4, MSX2, IRAK4, MYB, CDH11, ACTB, SH3PXD2B, IGH, ZIC1, FGFR2, RSPRY1, DPH1, RECQL4,
VCAM1, CTSD, CXCL1, EGFR, POMC, PRRX1, ACSL3, S100A1, GFM1, CTSK, MMP9, PLA2G2A, FGF8, CRP, IGHD, CYP26A1, IFNL3, PTGS2, BBS9, RAB23, IFNG, TWIST1, GPC3, SNAI1, TMCO1,
OCLN, B3GLCT, LOC102723407, CHD7, SCGB1A1, CEP152, SON, TICRR, SLC26A4, NTRK1, SLC25A24, STAT3, SMO, CYP11B1, GMNN, S100A8, PDGFRA, MEGF8, IFT52, OSM, ENPP1, PRDX1, TRPS1, IL6ST, CXCL6,
ORC1, IL25, FREM1, MAPK8, NOG, TNF, SDC1, IGHV3OR16-7, IDUA, SCGB3A2, ESCO2, FLNA, PLA2G10, ERF, IL13, LMX1B, NPR2, DMP1, TLR9, PPP1CB, SMAD6, DHRS3, PTH2R, CWC27, PHEX,
MT-CO2, CD180, JAG1, DLX5, LRP5, TCIRG1, MUC5AC, FGF10, EFNB1, FBN1, CXCL8, LDLR, LAMB1, TCF12, TLK2, HNRNPK, SKI, CD19, IGHV3-69-1, SCARA3, RBBP8, MYDGF, TGFBR2, SLC2A10, SIX1,
ADAMTSL4, CRLF2, ORC6, FGFR3, COLEC10, CXCL5, RUNX2, COLEC11, MRC1, MORF4, EPHA1, TRAIP, F2RL1
